Organism: Canis lupus familiaris
Source: Gene Ontology annotations
Aspect: molecular function
Evidence codes: IBA biological aspect of ancestor; IEA electronic annotation

Genes annotated directly (1):
- PAM: enables, IEA; IBA

GO term: peptidylglycine monooxygenase activity
Catalysis of the reaction: peptidyl-glycine + ascorbate + O2 = peptidyl(2-hydroxyglycine) + dehydroascorbate + H2O.
Identifier: GO:0004504
Synonyms: peptidylglycine 2-hydroxylase activity
Parent terms: is a oxidoreductase activity, acting on paired donors, with incorporation or reduction of molecular oxygen, reduced ascorbate as one donor, and incorporation of one atom of oxygen
